# I band (GO:0031674)

Organism: Rattus norvegicus
Source: miEAA, GO Annotations indirect mature

microRNAs (2):
rno-miR-378a-3p, rno-miR-25-3p
